Organism: Homo sapiens
Source: Enrichr library Virus-Host PPI P-HIPSTer 2020
Set type: human proteins that interact, or are predicted to interact, with a virus or viral protein
Resource: http://phipster.org/

Genes (406):
EP300, PHKG2, TRPC1, RFXANK, RAI14, PRKG2, ASB2, ANKHD1, ANKRD44, EGFR, ANKEF1, CCDC87, CASKIN2, IRAK2, CLK1, ANKRD35, PDPK2P, GRK1, PSMC1, TRANK1, REL, ANKRD39, BCORL1, ASB4, PDLIM5,
CILK1, UACA, ANKRD60, ANKLE2, ASZ1, TUBB, ACBD6, PPP1R13L, SRC, TRPV6, ANKRD55, ASB10, TUBB8, ANKRD26P1, MAPK3, NFKBIE, NIM1K, PPP1CC, ASB6, CDKN2B, KDM1A, PPP2CA, SIK1, ILK, PPP1R27,
CSNK2A1, ANKRD2, GRB2, PAK3, SOWAHB, STK33, ANKRD13A, LIMS2, NFKBIA, CDKL1, PRKG1, RELA, MAST1, WTIP, CDK4, MIB2, CDKN2C, CASP7, GIT2, ANKAR, POTEG, PRKCD, CASP9, AURKA, KANK2,
CASP5, RNASEL, YWHAQ, ASB3, TUBB4B, POTEE, UBD, ANKRD34B, PLA2G6, FEM1A, PPP1R12A, RPS6KC1, POTEH, ANKRD17, PRKCA, GSK3B, DCLK1, ANKRD36C, SOWAHD, PRICKLE1, CDK2, EHMT1, CDK13, ANKRD27, INVS,
ANKIB1, CASP14, POTEB, ANKMY1, ESPNL, ANKRD45, ANKRD10, STAT1, ANK2, YWHAZ, ANKRD12, PNCK, PAK2, EHMT2, ANKRD30A, PPP1R12B, CDK11B, NRARP, A8MQB9, TUBA3E, ASB18, PRKCH, ANKRD7, ANKS3, CDC42BPG,
ANKZF1, LDB3, SHANK3, CDK6, PSMD10, POTEI, AGAP3, MINK1, HACE1, DYRK2, HECTD1, A8MYG8, ACAP2, TUBB6, ANKRD31, TEX14, ASPG, TUBA8, ANKRD28, LATS1, ANKRD22, TUBB2B, ANKRD29, ANKRD33, GLS,
PRKY, ANKRD26, HSPA4, CLK2, NFKBIZ, DGKI, CDKN2D, TRPC5, MAPK13, BRCA1, ASB11, ASB14, FEM1C, CSNK1A1, ANKFN1, OSBPL1A, ASB9, UBC, AGAP5, CASP10, MAP2K5, ANKRD53, RPS6KA4, ACAP1, ANKRD13C,
ZDHHC13, RELB, POTEA, PPP1R12C, ANKRD54, ANKRD40, CSNK1D, ERBB2, CDKN2A, MAPK8, POTEJ, SUMO2, CCDC144BP, MTPN, AGAP2, ERBB4, RNF113B, ANKRD1, SBK2, SHANK1, ASAP3, PRKCQ, DAPK1, GABPB1, MAPK12,
MAP3K6, GRK5, ANKRD42, NUDT12, CTNNB1, ANKRD61, APP, MAPK1, ANKS1A, YWHAG, ANKS4B, PRKACA, BARD1, POTEM, LHX8, STK24, ABTB3, GPANK1, ASB1, CAMTA1, NOTCH1, CDK1, KANK3, TRPV2, YWHAE,
TUBA1A, ANKMY2, ANKRD50, DDR2, NLK, PRKACB, GLS2, TUBA4B, CTTNBP2, MAP3K1, ETS2, TANC1, IBTK, TRPA1, TONSL, ANKRD46, STK25, CASP8, BANK1, CDK11A, ATM, NFKB2, ANKRD6, ACAP3, SNCAIP,
ANKRD20A1, ANKRD30B, AURKC, CASP4, PPP1R16B, ASB12, ESPN, PRKACG, PPP1R16A, RIPK4, ANKRD37, HSPA5, ASB16, CLK4, TP53, ANKRD30BL, PPP1R13B, NUAK1, CAMTA2, NFKBIL1, ASB5, KANK1, ANKDD1B, OSTF1, NFKB1,
TRPC6, RPS3, AGAP1, ANKRD20A2P, ANKRD19P, TUBB4A, SMARCA4, POTEF, PRKCI, MAP4K1, ESR1, DAPK3, NFKBIB, MAPK4, ASB8, ELK3, MYO16, PSMD1, SLF1, ANKRD34A, ABTB1, PLK3, CDKL3, ANKRD11, GABPB2,
ANKRD13B, FEM1B, LMO2, ANKRD16, CAMKK1, CASKIN1, SOWAHC, ANKRD9, PRKAA1, PLK2, TRPV3, ANKRD63, TNKS, TUBA1C, TUBA3C, Q5T2P9, Q5SRD3, DZANK1, BCOR, AGAP7P, ANKRD18A, ANKK1, TUBA1B, STX2, MIB1,
ABTB2, ANKRD33B, ANKRD36B, USH1G, ASB15, BCL3, CLIP3, POTED, ANKRD20A4P, STAT3, ANKRD18B, AGAP11, ANK1, CASP3, NOTCH4, PSKH1, ASB13, PPP1CA, AGAP4, ANKRD23, MAPK11, ANKS1B, CASP2, ASB7, ETV5,
HIPK4, ANKRD24, ZDHHC17, KANK4, CDK9, ANKRD65, CCDC144A, PRICKLE2, MELK, NOTCH3, ANKRD66, RBPJ, ANKRA2, TRPV5, TUBB2A, SKP1, PDPK1, ANKDD1A, FANK1, CLIP4, ANKRD36, PLK1, ERBB3, TNKS2, KIDINS220,
TANC2, ANK3, DGKZ, ANKFY1, POTEC, ANKRD49, MAPK14, MPHOSPH8, PHKG1, NFKBID, POTEB2, TRPC4, LRRK1, ANKRD20A5P, ANKS6, TNNI3K, TRIM28, TERF1, ANKRD62, ANKRD20A3P, AKT1, CLPB, MAPK15, ANKLE1, PDLIM7,
ANKRD52, NOTCH2, ANKRD20A8P, MAPK7, KRIT1, ANKRD34C

Gene set: Yaba-like disease virus 147R protein (gene: 147R)
